Organism: Drosophila melanogaster
Source: Alliance of Genome Resources curated wild-type expression

Genes expressed here (8):
- Dnah3 (dynein, axonemal, heavy chain 3): (adult stage, in situ reporter) PMID:26608786
- Dnai2 (dynein, axonemal, intermediate chain 2): (adult stage, in situ reporter) PMID:26608786
- ktub (king tubby): (adult stage, immunohistochemistry) PMID:24068974
- nan (nanchung): (adult stage, in situ reporter) PMID:12819662
- Root (Rootletin): (adult stage, immunohistochemistry) PMID:26483560
- tilB (touch insensitive larva B): (embryonic stage, in situ reporter) PMID:20215474
- Trpgamma (Transient receptor potential cation channel gamma): (adult stage, immunohistochemistry) PMID:26028119
- Tusp (tusp): (adult stage, in situ reporter) PMID:27888110

Further genes annotated to more specific terms (8):
smid, sens, pyx, Gr28b, nompA, cato, Calx, ato

Structure: femoral chordotonal organ
Large chordotonal organ found in the proximal femur.
Identifier: FBbt:00007592
Synonyms: FCO; FeCO
Parent terms: is a chordotonal organ of leg; part of femur
Child terms with annotated genes: prothoracic femoral chordotonal organ (5); mesothoracic femoral chordotonal organ (5); metathoracic femoral chordotonal organ (5); femoral chordotonal organ scolopidium (4)
